Organism: Homo sapiens
Source: ChEA3 tissue library, other lower GI
Content: genes co-expressed with the factor in samples of this tissue

Co-expressed genes (300):
OVOL1, CDK5R2, NCK2, SH3BP1, CAPN5, PVALEF, RP11-1036E20.7, TBC1D14, REP15, NKX2-2, FOXL1, ZBTB45P2, PRSS3, SPNS3, BRINP3, FER1L6, TCP10L3, TRPM5, ISL2, SULT1A1, CA7, CAPN9, FOXC2, ZNF710, PDPK1,
CDH1, TSPEAR, MAPKBP1, LMX1A, BAHD1, FOXN3, FUT4, DGAT2, AGAP1, TRABD2B, VIPR1, PDZK1, SULT1A4, TMEM238L, GHRL, GLYCTK, SLC37A4, CERS2, SULT1A2, CAPN3, TMEM98, PDXDC1, GOLGA7B, NUTM2A, KDM8,
FIGNL2, MLEC, FLVCR2, NEURL4, CHRM1, XKR7, LYZ, BPHL, ADRB3, PINK1, C3orf85, CPT2, PCBP2, RP11-903H12.5, CERS6, MALL, SEC16B, RFLNA, MYH2, RETNLB, CCDC85C, MROH3P, LGALS9C, FOXD3, CALML3,
PPP1R9B, CALM1, TLX1, CPSF1P1, GREP1, LMO7, FBP2, AP003419.11, NBPF1, SKOR1, AC213203.1, SEMA4G, LGALS9B, RHOBTB2, BRI3BP, RNF186, PRSS2, MYCN, CADM3, SCN4A, NBPF7P, VPS11, PHB1P8, SIGLEC17P, PTMAP2,
RP5-875O13.7, ZBTB45P1, SULT1A3, HTR3E, RNF185, AL365273.1, RP11-77K12.5, PRAC2, DNMT3L, RP11-96C23.11, CHRNB2, MYH1, STRIP1, PFN1P9, HNRNPA1P33, NBPF4, RP11-64D22.5, MGAT2, RP11-141C7.2, GIMD1, KRT89P, NPM1P43, IGKC, RPS9P1, CALR4P,
SLX1A, NFATC3, HNRNPA1P7, IFNWP19, SNX18P2, AC240274.1, ACTN3, CTXN2, CYP4F23P, CRHBP, C5orf67, HNRNPA1P9, FAM25G, LBX2, MGAM2, OR56B4, KCNIP2, RP11-756A22.7, RP11-1223D19.2, NBPF6, PTMAP4, RP11-481L19.2, AC027682.1, ENPP7P2, MYADML2,
HSD3B1, AC093724.2, ENPP7P7, RAB44, RP11-481L19.3, OR8T1P, HNRNPA1P17, API5P2, FMO2, RP11-274B21.12, RP11-1223D19.5, ABCB1, ANTXRL, TMEM229A, RP11-250H24.2, CPLX3, WFIKKN2, IGKJ2, TRAC, RP13-726E6.2, AGAP9, MOXD2P, TRGV4, CEACAM20, AC130709.1,
IMPA1P1, CACNA1S, PIK3R6, FAM187B2P, LRRC77P, RPL23AP1, RP11-440I14.4, SIGLEC6, HMGN2P47, AF011889.5, FAM27B, R3HDML, ENPP7P4, AKR1C8, SLC25A24P1, KRTAP5-2, ZBTB32, MSH5-SAPCD1, AC025263.3, CDH9, AC096579.13, BMS1P3, RP11-123K3.4, RP11-69H7.2, UBE2L2,
RP11-586K12.13, DEFB131A, CDRT15P1, RP11-403F21.4, KRT73, MAZ, ACKR5, ABHD16A, RP11-141C7.5, ST3GAL1P1, ANTXRLP1, TRBV11-1, CTC-250P20.2, BTG1P1, MT1CP, AC010642.2, BMS1P7, VENTXP6, RBMY2TP, HCG22, TRGV3, MS4A15, SLC38A3, SLC6A21P, CH17-478G19.2,
RP11-419C5.2, PPP1R2P1, PKD1L3, TRBV27, PFN1P3, ENPP7P3, CD101, HSFY2, AC073464.7, RBMY2EP, RP11-478C6.2, PNOC, PDZK1P1, RP11-214K3.25, CALHM6, HMGN2P28, E2F4, RP11-100G15.12, RP11-12A20.11, RP11-343C2.9, HMGN2P40, LILRP2, GS1-600G8.4, GPR79P, AP1B1P1,
NBPF5P, AP002884.2, RP11-505K9.4, PFN1P10, RP11-690I21.3, RP1-172N19.1, RP11-15B24.3, RP11-84A14.6, SMCO4, RP11-508N22.9, RP11-885B4.2, AC114737.3, RP11-345F18.1, FAM74A3, BMS1P21, RP11-157L3.6, TRGV1, CDRT15, KCNJ10, RAP1GAP2, SLC25A24P2, RP11-23J9.6, RPL12P14, AC090958.5, OR5BK1P,
RP11-83J16.3, TMEM247, XXBAC-BPG181B23.6, OS9, HCG27, CYP4F25P, AC007228.8, KCNQ1, RP11-403I13.9, CTD-2547E10.6, RP5-1059H15.1, RP3-465N24.5, OR8B1P, RP11-50E11.2, SPTLC1P1, MRPS6P2, GLUD1P6, ATXN3L, BEND3P3, CTD-2012B7.1, AC243587.1, HMGN2P5, HNRNPA1P62, RP4-614O4.11, RP11-474N8.9

Transcription factor: CDX1 (caudal type homeobox 1)
